lncRNA processing
Macaca mulatta, Gene Ontology annotations

Any process involved in the conversion of one or more primary lncRNA transcripts into one or more mature lncRNA molecules.

Identifier: GO:0180035
Parent terms: is a RNA processing
Child terms with annotated genes: co-transcriptional lncRNA 3' end processing, cleavage and polyadenylation pathway (1)
Aspect: biological process
Evidence codes: IEA electronic annotation

Genes annotated directly (2):
- PARN (poly(A)-specific ribonuclease): involved in, IEA
- TMT1A (thiol methyltransferase 1A): involved in, IEA

Further genes annotated to more specific terms (1):
ZCCHC8
